Organism: Canis lupus familiaris
Source: Gene Ontology annotations
Aspect: biological process
Evidence codes: IBA biological aspect of ancestor; IEA electronic annotation

Genes annotated directly (3):
- APOC1 (apolipoprotein C1): involved in, IBA; IEA
- APOA2 (apolipoprotein A2): involved in, IEA
- APOC2 (apolipoprotein C2): involved in, IEA

Further genes annotated to more specific terms (1):
EGF

GO term: negative regulation of cholesterol transport
Any process that stops, prevents, or reduces the frequency, rate or extent of the directed movement of cholesterol into, out of or within a cell, or between cells, by means of some agent such as a transporter or pore.
Identifier: GO:0032375
Synonyms: down regulation of cholesterol transport; down-regulation of cholesterol transport; downregulation of cholesterol transport
Parent terms: is a negative regulation of sterol transport; is a regulation of cholesterol transport
Regulates: negatively regulates cholesterol transport
Child terms with annotated genes: negative regulation of cholesterol import (1); negative regulation of cholesterol efflux (1)
